Gene list: Human T-cell leukemia virus type 1
Species: Homo sapiens
Database: Enrichr library Rare Diseases AutoRIF Gene Lists
Set type: genes associated with a disease
Resource: https://amp.pharm.mssm.edu/geneshot/

Genes (102):
APOBEC3G, BAX, BCL2L1, BIRC5, C3, CADM1, CASP3, CASP8, CCL2, CCL3, CCL4, CCL5, CCND2, CCR4, CCR5, CD14, CD2, CD27, CD28, CD34, CD4, CD40, CD5, CD58, CD69,
CD7, CD80, CD86, CDK2, CDK4, CDK6, CDKN1A, CDKN1B, CDKN2A, CHUK, COIL, CREB1, CREBBP, CREM, CTLA4, CXCL10, CXCR4, DLG1, EP300, ETS1, FAS, FASLG, FOS, FOXP3, GAN,
HBZ, HLA-A, HLA-B, HLA-C, HLA-DRB1, ICAM1, IKBKB, IKBKE, IL10, IL15, IL2, IL6, IRF4, JAK3, JUNB, JUND, KIT, LAT, LCK, MDM2, MIP, MT4, MTOR, MYB, MYC,
NES, NFKB2, NFKBIA, NODAL, NOG, PCNA, PIP, PTHLH, REL, RELA, RELB, SLC2A1, SP1, SRC, SRF, STAT1, STAT3, TAT, TAX1BP1, TBP, TG, TNF, TNFRSF4, TNFSF4, TP53,
TYR, XIAP
